GO term: hyaluronoglucuronidase activity
Species: Macaca mulatta
Database: Gene Ontology annotations
Description: Catalysis of the random hydrolysis of 1,3-linkages between beta-D-glucuronate and N-acetyl-D-glucosamine residues in hyaluronate.
Identifier: GO:0033906
Parent terms: is a glucuronidase activity
Aspect: molecular function
Evidence codes: IBA biological aspect of ancestor; IEA electronic annotation; ISS sequence or structural similarity

Genes annotated directly (2):
- HYAL3 (hyaluronidase 3): enables, IEA
- HYAL2 (hyaluronidase 2): enables, IBA; IEA; ISS
